# phagocytic cup

Organism: Dictyostelium discoideum
Source: Gene Ontology annotations
Aspect: cellular component
Evidence codes: IDA direct assay; IEA electronic annotation

An invagination of the cell membrane formed by an actin dependent process during phagocytosis. Following internalization it is converted into a phagosome.

Genes annotated directly (52):
- abpC (actin binding protein): located in, IDA PMID:15962002 | part of, IDA PMID:15527790
- act1 (hypothetical protein): is active in, IDA PMID:20052281; IDA PMID:21190565 | located in, IEA
- act10 (hypothetical protein): located in, IDA PMID:20052281; IDA PMID:21190565; IEA
- act11 (hypothetical protein): is active in, IDA PMID:20052281; IDA PMID:21190565 | located in, IEA
- act12 (hypothetical protein): is active in, IDA PMID:20052281; IDA PMID:21190565 | located in, IEA
- act13 (hypothetical protein): is active in, IDA PMID:20052281; IDA PMID:21190565 | located in, IEA
- act14 (hypothetical protein): is active in, IDA PMID:20052281; IDA PMID:21190565 | located in, IEA
- act15 (hypothetical protein): is active in, IDA PMID:20052281; IDA PMID:21190565 | located in, IEA
- act16 (hypothetical protein): is active in, IDA PMID:20052281; IDA PMID:21190565 | located in, IEA
- act19 (hypothetical protein): is active in, IDA PMID:20052281; IDA PMID:21190565 | located in, IEA
- act2 (hypothetical protein): is active in, IDA PMID:20052281; IDA PMID:21190565 | located in, IEA
- act20 (hypothetical protein): is active in, IDA PMID:20052281; IDA PMID:21190565 | located in, IEA
- act21 (hypothetical protein): is active in, IDA PMID:20052281; IDA PMID:21190565 | located in, IEA
- act22 (hypothetical protein): located in, IDA PMID:20052281; IDA PMID:21190565; IEA
- act3 (hypothetical protein): located in, IDA PMID:20052281; IDA PMID:21190565; IEA
- act4 (hypothetical protein): is active in, IDA PMID:20052281; IDA PMID:21190565 | located in, IEA
- act5 (hypothetical protein): is active in, IDA PMID:20052281; IDA PMID:21190565 | located in, IEA
- act6 (hypothetical protein): is active in, IDA PMID:20052281; IDA PMID:21190565 | located in, IEA
- act7 (hypothetical protein): is active in, IDA PMID:20052281; IDA PMID:21190565 | located in, IEA
- act8 (hypothetical protein): is active in, IDA PMID:20052281; IDA PMID:21190565 | located in, IEA
- act9 (hypothetical protein): is active in, IDA PMID:20052281; IDA PMID:21190565 | located in, IEA
- arcA (actin related protein 2/3 complex, 41 kDa subunit): located in, IDA PMID:11807934
- arpC (actin related protein 3): is active in, IDA PMID:11807934
- cap (cyclase associated protein): located in, IDA PMID:22239817
- ChLim (LIM-type zinc finger-containing protein): located in, IDA PMID:15962002; IEA
- corA (WD-40 repeat-containing protein): located in, IDA PMID:20200225; IDA PMID:21190565
- corB (WD-40 repeat-containing protein): located in, IDA PMID:20071332
- dagA (PH domain-containing protein): located in, IDA PMID:16968738
- DAip1 (WD40 repeat-containing protein): located in, IDA PMID:10427097; IEA
- DDB_G0274805 (SH3 domain-containing protein): colocalizes with, IDA PMID:21190565
- DDB_G0282055 (C2 domain-containing protein): is active in, IDA PMID:36524124
- DDB_G0288977 (IQGAP-related protein): is active in, IDA (part of asexual reproduction) PMID:30622175
- DDB_G0293920 (hypothetical protein): is active in, IDA PMID:33978708
- dlpA (dynamin like protein): located in, IDA PMID:31357517
- dynE (dynactin 25 kDa subunit): located in, IDA PMID:16968738
- fimA (actin binding protein): located in, IDA PMID:16265631
- fip-1 (filament-interacting protein): colocalizes with, IDA PMID:15383615
- fip-2 (filament-interacting protein): colocalizes with, IDA PMID:15383615
- forC (actin binding protein): colocalizes with, IDA PMID:12538772
- forG (actin binding protein): located in, IDA PMID:27821733
- gacW (RhoGAP domain-containing protein): is active in, IDA PMID:35583107
- limC (LIM-type zinc finger-containing protein): located in, IDA PMID:12374734
- limD1 (LIM-type zinc finger-containing protein): located in, IDA PMID:12374734
- limF (LIM-type zinc finger-containing protein): located in, IDA PMID:15962002; IEA
- myoE (class I myosin): is active in, IDA PMID:16443752
- myoI (class VII unconventional myosin): part of, IDA PMID:11267868
- myoK (class I myosin): located in, IDA PMID:10652255
- p80 (endosomal membrane protein): located in, IDA PMID:16968738
- pakB (PAKA subfamily protein kinase): located in, IDA PMID:15509655
- rac1A (Rho GTPase): is active in, IDA PMID:22302991
- racF1 (Rho GTPase): part of, IDA PMID:10198067
- rasG (Ras GTPase): located in, IDA PMID:38263885

Genes annotated directly: located in, IEA (4):
- DDB_G0270284 (DOMON domain-containing protein)
- act24 (hypothetical protein)
- act17 (hypothetical protein)
- fia (actin domain-containing protein)

Further genes annotated to more specific terms (11):
- abpE-1 (actin binding protein E)
- abpE-2 (actin binding protein E)
- DDB_G0269934 (Ras GTPase activation domain-containing protein)
- dymA (dynamin like protein)
- forB (actin binding protein)
- mhcA (myosin II heavy chain)
- myoB (class I myosin)
- myoC (class I myosin)
- pakA (PAKA subfamily protein kinase)
- racG (Rho GTPase)
- vasP (vasodilator-stimulated phosphoprotein)

Identifier: GO:0001891
Parent terms: is a cellular anatomical structure; part of plasma membrane
Child terms with annotated genes: phagocytic cup lip (9); phagocytic cup base (4)
